Organism: Homo sapiens
Source: ChEA3 tissue library, cervix
Content: genes co-expressed with the factor in samples of this tissue

Co-expressed genes (300):
SUMF2 NEUROG2 TDRD9 SLC44A3 INHBB GBX1 KRT81 AP000350.6 EIF1AXP2 GPRC6A OR5P1P GPR156 MTND2P26 RP11-811I15.1 MTCO2P15 TCHHL1 RP6-191P20.3 OR5P2 MTATP6P15 AC073387.2 FREM3 RP11-5A11.2 RP11-589C21.2 MTRF1LP2 RP11-1082L8.1
AC074367.1 MTCO1P15 RP11-5A11.1 RD3L RP11-44N12.4 OR5P3 AC009310.1 RFX6 ATP5MC1P5 SYCE1 ZFYVE9P2 MRPL57P7 PKD1L1 MTCO1P19 RP11-144O23.22 PRR30 KB-1562D12.2 RP11-30M20.1 CCT6A WTAPP1 KB-1562D12.3 UGT1A4 ASNS KDM5C BOLA3P1
YBX1P8 TAS2R39 EXT2 HEPHL1 DLG1 RP11-780M14.1 PSAT1 CTC-518B2.8 CTD-2651B20.4 SUMO2P2 MTCO3P15 AP000619.5 OR6L1P MARK3 OR5P4P CKAP5 KLK5 TBC1D31 PSMC1P10 UGT1A3 AC069282.6 NIPSNAP2 RPS12P5 KRT14 NIBAN1
POU2AF3 OR6V1 RP11-54I5.1 UBBP5 LHX5 DYNC2H1 MYBPHL KB-1205A7.1 VOPP1 TNS3 AC105402.2 ATG2B DNAJB3P PDZD2 MTND5P26 AC243945.1 AC114812.10 TXNDC8 WNT10A OR12D3 RP11-528A10.2 RP11-708H21.1 AC096664.2 PSG7 SRMP2
DISP3 RP11-690D19.4 AC114812.5 GNAO1 RP11-369K16.1 TRIB3 MTND6P7 KIF4A CCK MAPK14 KRT16P6 INHBE RP11-299L17.1 RP11-615I2.3 AC139103.1 UGT1A5 NUP205 RP11-641C17.4 TARS1 ZNF444P1 TVP23CP1 RPL17P11 RP11-315D13.1 ARL13A AMOTL1
LPL CLPSL2 RP11-34P13.15 PSG3 FOCAD KB-1269D1.8 SLC16A14 APLN RPL19P14 GAPDHP55 AC012512.1 RP11-758N13.3 RP11-1023L17.2 SLC2A2 KLK8 PSMA2P2 CHCHD2 SLC16A2 GALNT12 FBXO4 EIF4A1P10 EGLN3P1 KB-1517D11.2 MARS1 TDP1
MTHFD2 PVR ATL3 SHOC1 TEX13B NT5C1A AC096921.2 AC007919.19 PSG9 RP11-173A8.2 CRACDL CDK5RAP1 RP11-601H16.1 POM121L7P IARS1 NEMP2 MRPL57P8 AIF1L RP4-620E11.4 DERL1 RP11-811O14.1 FIGNL1 PAK6 PSG1 NUP153
AXL RP11-452G18.2 ZNRF2P3 NDUFS1 MTND4P32 ATAD2 RP4-560B9.6 CTD-2108O9.4 TRPC4AP PSG5 RPL39P31 PSG11 THAP12P5 RP11-1252D15.1 EXOC6B NDC80 KRT16P2 RP11-434D2.11 DNAH11 ANKRD30BL BBOX1 TOP2A OR9A2 HPCAL4 SPTLC2
CCNB1IP1 RP11-44N17.1 AC007000.10 MUSK VCX2 CNBD1 GOT1 VGLL1 GPR107 ORC5 RP11-87N3.6 RP1-138B7.4 AC009961.5 WDR3 ROS1 SARS1 PRPSAP2 AARS1 BUB1 FASTKD3 OR1K1 SERPINE1 RP11-737F10.1 RP11-495P10.9 PSPH
PSG4 YBX2 FAAH2 SEL1L3 VPS13D EGFR RP1-305G21.1 MEI1 BAIAP2L1 RPL23AP94 PYGL INTS4 CYP4F10P RPL5P13 PCED1CP DDX31 ADAMTS16 NMNAT2 RP3-425C14.7 RP11-177N22.2 SLC18B1 RAE1 WDR75 GYPB EXOC2
PCDHB12 MKRN5P HMGN2P10 RALGAPB RP11-511I11.2 ARTN PRMT3 INSM2 MTCO2P19 DLK2 XPOT BMP5 DDX24 NOP56P2 LYLDT1 BNIP3P38 GABRG1 GDAP1L1 MTOR CIBAR2 INTS10 AFG3L2 GRID2IP RP11-406H23.5 RP11-365D9.1
PHKB RP11-395A23.1 TMEM123 SLC39A9 RP1-95L4.2 RRM1 SLC1A4 SEH1L ARL2-SNX15 CDC42P1 RP13-1032I1.10 RDH11 ZPBP2 RUNX2 XPR1 MRPS33P4 SNURF TTI1 OSBPL9P4 NUP88 GEMIN5 NUP133 DMKN POLR1B CHRNA9

Transcription factor: GFI1 (growth factor independent 1 transcriptional repressor)
